POTASSIUM CYANIDE
Homo sapiens, DSigDB

Evidence: text mining of abstracts

Genes named with it (2):
- ATP8A2 (ATPase phospholipid transporting 8A2): PMID 23202225, 19909581, 19887106, 24425765, 20231288, 21398508
- GPX1 (glutathione peroxidase 1): PMID 19962284, 21184277, 20356861, 22451722, 24477026
